Gene list: PMC4040006-NIHMS575620-supplement-11.xlsx-S1B DOWN In Ts1Rhr-Supplementary Table 1B Genes Most Differentially Downregulated In Ts1Rhr As Compared To Wild-Type B Cells
Species: Homo sapiens
Database: Enrichr library Rummagene signatures
Study: PMC4040006
Set type: gene sets mined from supplementary tables of open-access papers
Resource: https://rummagene.com/

Labelled down (147):
ACOD1, ADAMTS2, ADGRG5, ADGRG6, AEBP1, AK1, AMOTL2, ANK3, ANTXR1, ARG1, ATOH8, BCAR1, BGN, BMP1, CADM1, CALD1, CAVIN1, CCDC141, CCDC80, CCN1, CCN2, CCND1, CD300E, CHN2, CLU,
COL12A1, COL18A1, COL1A2, COL2A1, COL3A1, COL4A1, COL4A2, COL5A1, COL6A1, COL6A2, COL8A1, CTTN, CXCL12, CXCL14, CYP1B1, DCLK1, DDR2, DGKG, DLC1, DLG5, EDNRB, EML1, ENAH, ENPP2, EOMES,
EPDR1, EPHB2, ERBB2, F2RL2, FARP1, FAT1, FERMT2, FFAR2, FGF7, FHL2, FN1, FOS, FOSB, FOSL1, FSCN1, GALNT9, GHR, GLIS2, GPC6, GPR4, GPX8, GREB1, GREM1, HMGA2, HOXB4,
HSPG2, HTR2A, HTR7, ID1, IGSF11, IL18RAP, KDELR3, LAMA3, LAMB1, LGR6, LOXL1, LTBP1, LTBP2, MAMLD1, MGP, MRC2, MSRB3, MYLK2, NFATC2, NID1, NPR2, NRG1, OLFM1, OLFML3, PARVA,
PCDH7, PCOLCE, PDGFRB, PENK, PGM5, PLA2G2E, PLCD1, PLIN4, PRRX1, PTGFRN, RADX, RBFOX2, RGS1, RHOBTB3, RTN4RL2, SARDH, SDC2, SEMA3C, SERPINE1, SERPINE2, SERPING1, SERPINH1, SFRP1, SFRP2, SHISA2,
SLC16A14, SMAD6, SOD3, SPARC, SRPX2, ST8SIA1, STEAP2, SYT13, TGFB1I1, THY1, TMEM119, TMEM158, TNC, TNFSF13, TNS2, TPBG, TPH1, UNC5B, VCAM1, VGLL3, VSIG8, WWTR1
